NKRF (Homo sapiens): relations recorded in curated interaction databases

NKRF interacts with ABT1 (BioGRID) [PMID 33961781]; ACE2 (BioGRID) [PMID 36057605]; ADARB1 (IntAct/BioGRID) [PMID 32296183, 33961781]; ANLN (BioGRID) [PMID 31586073]; APEX1 (BioGRID) [PMID 34079125]; ARHGAP24 (BioGRID) [PMID 36168627]; ARIH2 (BioGRID) [PMID 31253590]; AURKAIP1 (IntAct/BioGRID) [PMID 29568061]; BARD1 (BioGRID) [PMID 22990118]; BCL6 (IntAct/BioGRID) [PMID 16147992]; BET1 (IntAct/BioGRID) [PMID 29568061]; BMI1 (BioGRID) [PMID 24457600]; BRCA1 (BioGRID) [PMID 26831064]; BRD4 (BioGRID) [PMID 31239290, 32416067]; CAND1 (IntAct/BioGRID) [PMID 21145461]; CBX6 (BioGRID) [PMID 33961781]; CCL3 (BioGRID) [PMID 33961781]; CCNF (BioGRID) [PMID 36114006]; CEP164 (IntAct/BioGRID) [PMID 26638075]; CFTR (IntAct) [PMID 36012204]; CGAS (BioGRID) [PMID 30471916]; CHCHD1 (BioGRID) [PMID 32877691]; CHD3 (BioGRID) [PMID 28977666]; CHD4 (BioGRID) [PMID 28977666]; CIT (BioGRID) [PMID 31586073].
NKRF interacts with CNBP (BioGRID) [PMID 33961781]; COPS5 (IntAct/BioGRID) [PMID 21145461]; CPEB1 (IntAct/BioGRID) [PMID 35140242]; CSNK2A1 (BioGRID) [PMID 30855574]; CTCF (BioGRID) [PMID 35271311]; CUL1 (IntAct/BioGRID) [PMID 21145461]; CUL3 (IntAct/BioGRID) [PMID 21145461]; DCAF4 (BioGRID) [PMID 37689310]; DDRGK1 (BioGRID) [PMID 32807901]; DDX21 (BioGRID) [PMID 35271311]; DDX23 (BioGRID) [PMID 34079125]; DDX5 (BioGRID) [PMID 35271311]; DGCR8 (BioGRID) [PMID 33961781]; DHX15 (IntAct/BioGRID) [PMID 29021621, 32296183]; DHX30 (IntAct/BioGRID) [PMID 27173435]; DHX40 (BioGRID) [PMID 34079125]; DHX58 (IntAct/BioGRID) [PMID 21903422]; DHX9 (BioGRID) [PMID 35271311]; DOT1L (BioGRID) [PMID 35850772]; DRG1 (BioGRID) [PMID 35271311]; E2F4 (BioGRID) [PMID 35253629]; EIF2AK2 (IntAct/BioGRID) [PMID 32707033]; EP300 (BioGRID) [PMID 33742100]; ESR1 (IntAct/BioGRID) [PMID 31527615]; ESR2 (IntAct) [PMID 21182203].
NKRF interacts with EXOSC10 (BioGRID) [PMID 29395067]; FBL (IntAct/BioGRID) [PMID 29568061]; FGFBP1 (BioGRID) [PMID 33961781]; FOXA1 (BioGRID) [PMID 27926873]; FOXL2 (IntAct/BioGRID) [PMID 25609649]; FOXQ1 (IntAct/BioGRID) [PMID 25609649]; FZR1 (BioGRID) [PMID 33306668]; GABARAP (IntAct) [PMID 20562859]; GATA1 (IntAct/BioGRID) [PMID 35140242]; GRSF1 (BioGRID) [PMID 32877691]; GRWD1 (BioGRID) [PMID 29991511]; GSPT1 (BioGRID) [PMID 35271311]; H1-1 (BioGRID) [PMID 33961781]; H1-4 (BioGRID) [PMID 33961781]; H1-6 (BioGRID) [PMID 33961781]; H2AB2 (BioGRID) [PMID 33961781]; H2AB3 (BioGRID) [PMID 33961781]; H2AC11 (BioGRID) [PMID 33961781]; H2AC13 (BioGRID) [PMID 33961781]; H2AC15 (BioGRID) [PMID 33961781]; H2AC16 (BioGRID) [PMID 33961781]; H2AC17 (BioGRID) [PMID 33961781]; H4C1 (BioGRID) [PMID 30804502]; H4C11 (BioGRID) [PMID 30804502]; H4C12 (BioGRID) [PMID 30804502].
NKRF interacts with H4C13 (BioGRID) [PMID 30804502]; H4C14 (BioGRID) [PMID 30804502]; H4C15 (BioGRID) [PMID 30804502]; H4C16 (BioGRID) [PMID 30804502]; H4C2 (BioGRID) [PMID 30804502]; H4C3 (BioGRID) [PMID 30804502]; H4C4 (BioGRID) [PMID 30804502]; H4C5 (BioGRID) [PMID 30804502]; H4C6 (BioGRID) [PMID 30804502]; H4C8 (BioGRID) [PMID 30804502]; H4C9 (BioGRID) [PMID 30804502]; HBP1 (BioGRID) [PMID 29911972]; HDLBP (BioGRID) [PMID 36244648]; HEXIM1 (BioGRID) [PMID 29845934]; HMOX2 (IntAct/BioGRID) [PMID 21900206]; HNRNPA1 (BioGRID) [PMID 22446626, 34079125]; HNRNPA1L2 (IntAct/BioGRID) [PMID 30021884]; HNRNPC (BioGRID) [PMID 33961781]; HNRNPH1 (BioGRID) [PMID 35271311]; HNRNPU (IntAct/BioGRID) [PMID 26496610]; IFI16 (IntAct/BioGRID) [PMID 25665578, 25693804, 31665637]; IL17B (BioGRID) [PMID 33961781]; ILF3 (BioGRID) [PMID 29395067, 35271311]; ITFG1 (BioGRID) [PMID 25437307]; JUN (IntAct/BioGRID) [PMID 25609649].
NKRF interacts with KDF1 (BioGRID) [PMID 32239614]; KIF14 (BioGRID) [PMID 31586073]; KIF23 (BioGRID) [PMID 31586073]; KIFC1 (BioGRID) [PMID 30217970]; KLF5 (IntAct/BioGRID) [PMID 35140242]; KPNA1 (BioGRID) [PMID 33961781]; KRAS (BioGRID) [PMID 27684187]; KRR1 (BioGRID) [PMID 33961781]; LARP7 (BioGRID) [PMID 26725010, 29845934]; LGALS3BP (IntAct/BioGRID) [PMID 26496610, 28514442, 33961781]; LIN28A (IntAct/BioGRID) [PMID 33961781, 34816099]; LRRK2 (IntAct) [PMID 24947832, 31046837]; LYAR (BioGRID) [PMID 33961781]; MAFB (BioGRID) [PMID 31822558]; MAGEB2 (BioGRID) [PMID 33961781]; MEN1 (BioGRID) [PMID 35850772]; MEPCE (BioGRID) [PMID 29845934]; METAP2 (BioGRID) [PMID 35271311]; MKI67 (IntAct/BioGRID) [PMID 26949251]; MNDA (IntAct/BioGRID) [PMID 25665578]; MOV10 (BioGRID) [PMID 22658674]; MTF1 (BioGRID) [PMID 28416769]; MYC (BioGRID) [PMID 29467282, 35013218, 36424410]; MYCN (BioGRID) [PMID 35013218]; NAA40 (BioGRID) [PMID 33916271].
NKRF interacts with NEIL1 (BioGRID) [PMID 33961781]; NFKB1 (BioGRID/HPRD) [PMID 10562553]; NFKB2 (BioGRID/HPRD) [PMID 10562553]; NFX1 (BioGRID) [PMID 31059266]; NHLH1 (IntAct/BioGRID) [PMID 35140242]; NIFK (BioGRID) [PMID 26186194, 33961781, 34079125]; NOP56 (BioGRID) [PMID 34079125]; NPM1 (IntAct/BioGRID) [PMID 26496610, 33961781]; NPM3 (BioGRID) [PMID 33961781]; NR2C2 (BioGRID) [PMID 30463901]; NTRK1 (BioGRID) [PMID 25921289]; NUP43 (BioGRID) [PMID 37689310]; NXF1 (BioGRID) [PMID 22658674]; OASL (IntAct/BioGRID) [PMID 30833792, 33961781]; OBSL1 (BioGRID) [PMID 24711643]; PAGE4 (BioGRID) [PMID 32698014]; PARP1 (BioGRID) [PMID 34079125]; PEX3 (BioGRID) [PMID 34079125]; PHIP (BioGRID) [PMID 31753913]; PLEKHA4 (BioGRID) [PMID 31091453]; POLR1E (BioGRID) [PMID 34079125]; POLR1G (BioGRID) [PMID 34079125]; PPP1CC (BioGRID) [PMID 30344098]; PRKN (BioGRID) [PMID 33305682, 35256949, 35509820]; PRKRA (IntAct/BioGRID) [PMID 21900206, 32296183, 33961781, 34133714].
NKRF interacts with PRMT1 (BioGRID) [PMID 34728620]; PRR3 (BioGRID) [PMID 33961781]; PSPC1 (BioGRID) [PMID 35271311]; PURG (BioGRID) [PMID 33961781]; PYHIN1 (BioGRID) [PMID 28077445]; RAB11A (IntAct/BioGRID) [PMID 29568061]; RACK1 (BioGRID) [PMID 35271311]; RAF1 (BioGRID) [PMID 36244648]; RARA (BioGRID) [PMID 26496610, 33961781]; RBM14 (BioGRID) [PMID 35271311]; RBM19 (BioGRID) [PMID 33961781]; RBM39 (BioGRID) [PMID 28302793]; RBM42 (BioGRID) [PMID 35271311]; RBM4B (BioGRID) [PMID 33961781]; RBM8A (BioGRID) [PMID 35271311]; RC3H1 (BioGRID) [PMID 30209976]; RC3H2 (BioGRID) [PMID 30209976]; RCHY1 (BioGRID) [PMID 34091597]; REL (BioGRID/HPRD) [PMID 10562553]; RELA (BioGRID/HPRD) [PMID 10562553]; RNF113A (BioGRID) [PMID 35819319]; RNF151 (BioGRID) [PMID 33961781]; RNF4 (BioGRID) [PMID 32521226]; RPL11 (BioGRID) [PMID 33961781]; RPL13 (BioGRID) [PMID 33961781].
NKRF interacts with RPL13A (BioGRID) [PMID 33961781]; RPL14 (BioGRID) [PMID 33961781]; RPL19 (BioGRID) [PMID 33961781, 35271311]; RPL23A (BioGRID) [PMID 33961781]; RPL3 (BioGRID) [PMID 33961781]; RPL30 (BioGRID) [PMID 33961781]; RPL31 (BioGRID) [PMID 33961781, 34079125]; RPL35 (BioGRID) [PMID 33961781]; RPL37A (BioGRID) [PMID 33961781]; RPL4 (BioGRID) [PMID 33961781, 35271311]; RPL5 (BioGRID) [PMID 35271311]; RPL7 (BioGRID) [PMID 33961781]; RPL7A (BioGRID) [PMID 33961781]; RPL8 (BioGRID) [PMID 33961781]; RPLP0 (BioGRID) [PMID 33961781]; RPS10 (BioGRID) [PMID 33961781]; RPS16 (BioGRID) [PMID 35271311]; RPS19 (BioGRID) [PMID 33961781]; RPS2 (BioGRID) [PMID 33961781]; RPS24 (BioGRID) [PMID 34079125]; RPS6 (IntAct/BioGRID) [PMID 29568061, 33961781, 34079125]; RPSA (BioGRID) [PMID 33961781]; RRP1B (IntAct) [PMID 20926688]; RYBP (IntAct) [PMID 34316702]; SCARB2 (IntAct/BioGRID) [PMID 30833792].
NKRF interacts with SCRIB (IntAct) [PMID 23853584]; SIRT6 (BioGRID) [PMID 34244565]; SIRT7 (BioGRID) [PMID 22586326]; SLX4 (BioGRID) [PMID 37071664]; SMG7 (BioGRID) [PMID 29395067]; SMURF1 (BioGRID) [PMID 34662580]; SNIP1 (BioGRID) [PMID 30404004]; SNRNP40 (BioGRID) [PMID 37689310]; SNRNP70 (BioGRID) [PMID 29802200]; SOX2 (BioGRID) [PMID 34732716]; SRP19 (BioGRID) [PMID 35271311]; SRP68 (BioGRID) [PMID 35271311]; SRP9 (BioGRID) [PMID 35271311]; SRPK1 (IntAct/BioGRID) [PMID 32707033]; SRPK2 (IntAct/BioGRID) [PMID 32707033]; SRPK3 (IntAct/BioGRID) [PMID 32707033]; SRSF1 (BioGRID) [PMID 33961781]; SRSF3 (BioGRID) [PMID 33961781]; SRSF5 (BioGRID) [PMID 33961781]; SRSF6 (BioGRID) [PMID 33961781]; SRSF7 (BioGRID) [PMID 33961781]; STAU1 (IntAct/BioGRID) [PMID 23125841, 29395067, 32296183]; STIP1 (BioGRID) [PMID 33239621]; SURF6 (BioGRID) [PMID 33961781]; SUZ12 (BioGRID) [PMID 27634302].
NKRF interacts with TARBP2 (BioGRID) [PMID 34133714]; TARDBP (BioGRID) [PMID 20020773]; THAP3 (BioGRID) [PMID 33961781]; TIPARP (BioGRID) [PMID 35439318]; TNIP2 (BioGRID) [PMID 27609421]; TP53 (BioGRID) [PMID 32807901]; TRIM25 (IntAct) [PMID 23853584]; TRIM67 (BioGRID) [PMID 36215168]; UBE2O (BioGRID) [PMID 36273042]; UFL1 (BioGRID) [PMID 32807901]; USP7 (BioGRID) [PMID 36243803]; UTP4 (BioGRID) [PMID 34079125]; VHL (BioGRID) [PMID 21942715]; WDR46 (BioGRID) [PMID 33961781]; WWP2 (BioGRID) [PMID 31048545]; XRN2 (IntAct/BioGRID) [PMID 24778252, 29395067, 34591612]; YAP1 (BioGRID) [PMID 30472188]; YBX2 (BioGRID) [PMID 33961781]; ZBTB2 (BioGRID) [PMID 33301849]; ZBTB47 (BioGRID) [PMID 33961781]; ZC3H10 (BioGRID) [PMID 33961781]; ZC3H18 (BioGRID) [PMID 29298432]; ZC3H3 (BioGRID) [PMID 33961781]; ZDHHC5 (IntAct) [PMID 31402609]; ZNF330 (BioGRID) [PMID 34079125].
NKRF interacts with ZNF346 (IntAct/BioGRID) [PMID 32296183, 33961781]; ZNF467 (BioGRID) [PMID 33961781]; ZNF668 (BioGRID) [PMID 33961781]; ZRANB1 (BioGRID) [PMID 35944360].